Organism: Caenorhabditis elegans
Source: Alliance of Genome Resources curated wild-type expression

Genes expressed here (2):
- ztf-6 (Zinc finger protein ztf-6): (L1 larva Ce, in situ reporter) PMID:29301976; (L2 larva Ce, in situ reporter) PMID:29301976
- ptr-10 (SSD domain-containing protein): (Nematoda Life Stage, in situ reporter) PMID:18508862

Structure: PDEshR
Sheath of PDE
Identifier: WBbt:0004370
Parent terms: is a posterior lateral right ganglion; is a PDE sheath cell; part of postdeirid sensillum right
